# FMN transmembrane transporter activity

Organism: Escherichia coli K-12
Source: Gene Ontology annotations
Aspect: molecular function
Evidence codes: IBA biological aspect of ancestor; IDA direct assay

Enables the directed movement of flavine mononucleotide (FMN) from one side of a membrane to the other.

Genes annotated directly (1):
- yeeO (FMN/FAD exporter): enables, IDA PMID:25482085; IBA

Identifier: GO:0044610
Synonyms: flavine mononucleotide transmembrane transporter activity
Parent terms: is a nucleotide transmembrane transporter activity; is a carbohydrate derivative transmembrane transporter activity
